# phosphatidylinositol-3-phosphate binding

Organism: Homo sapiens
Source: Harmonizome dataset GO Molecular Function Annotations 2025
Set type: molecular function
Association: gene-molecular function associations from curated gene annotations
Measurement: association by literature curation

Interacting selectively and non-covalently with phosphatidylinositol-3-phosphate, a derivative of phosphatidylinositol in which the inositol ring is phosphorylated at the 3' position. (Gene Ontology, GO_0032266)

Genes (43):
ATG2A ATG2B BBS5 DAB2IP DENND1A HIP1 JPH2 KIF16B LANCL2 NCF4 OBSCN PARD3 PHLDA3 PLA2G4A PLA2G4E PLCZ1 PLEKHA4 PLEKHA5 PLEKHF1 RBSN RUBCNL RUFY4 SAP30L SESTD1 SH3PXD2B
SNX12 SNX13 SNX20 SNX21 SNX27 SNX3 SNX4 TECPR1 VPS13B WASHC2C WDR45 WDR45B WIPI1 WIPI2 ZFYVE1 ZFYVE19 ZFYVE26 ZFYVE28

Link: http://amigo.geneontology.org/amigo/term/GO:0032266
